Organism: Mus musculus
Source: miEAA, miRPathDB GO Biological process mature

microRNAs (6):
mmu-miR-466o-5p mmu-miR-186-5p mmu-miR-466c-5p mmu-miR-142a-5p mmu-miR-466b-5p mmu-miR-1306-5p

microRNA set: regulation of microtubule polymerization or depolymerization
